regulation of dendritic cell differentiation (GO:2001198)
Homo sapiens, miEAA, GO Annotations mature

microRNAs (1):
hsa-miR-223-3p
